cyclic nucleotide-activated monoatomic ion channel activity
Canis lupus familiaris, Gene Ontology annotations

Enables the transmembrane transfer of an ion by a channel that opens when a cyclic nucleotide has been bound by the channel complex or one of its constituent parts.

Identifier: GO:0043855
Synonyms: cyclic nucleotide activated ion channel activity; cyclic nucleotide gated ion channel activity; cyclic nucleotide-gated monoatomic ion channel activity
Parent terms: is a ligand-gated monoatomic ion channel activity
Child terms with annotated genes: intracellularly cyclic nucleotide-activated monoatomic cation channel activity (10)
Aspect: molecular function
Evidence codes: IEA electronic annotation

Genes annotated directly (2):
- CNGB1 (cyclic nucleotide gated channel subunit beta 1): enables, IEA
- CNGB3 (cyclic nucleotide gated channel subunit beta 3): enables, IEA

Further genes annotated to more specific terms (8):
AQP1, CNGA1, CNGA2, CNGA3, CNGA4, HCN1, HCN2, HCN4
